Organism: Bos taurus
Source: Gene Ontology annotations
Aspect: molecular function
Evidence codes: IEA electronic annotation

Genes annotated directly (1):
- SLC6A6 (solute carrier family 6 member 6): enables, IEA

GO term: beta-alanine transmembrane transporter activity
Enables the transfer of beta-alanine from one side of a membrane to the other. Beta-alanine is 3-aminopropanoic acid.
Identifier: GO:0001761
Parent terms: is a neutral L-amino acid transmembrane transporter activity; is a carboxylic acid transmembrane transporter activity
